Set: Human papillomavirus 143 regulatory protein (gene: E2)
Species: Homo sapiens
Database: Enrichr library Virus-Host PPI P-HIPSTer 2020
Set type: human proteins that interact, or are predicted to interact, with a virus or viral protein
Resource: http://phipster.org/

Genes (26):
ARHGEF4 ATM BAG3 BRD4 BRDT CDK2 CSNK2A1 CTNNB1 ESR1 FN1 GRB2 GSK3B HSP90AA1 LRRK2 MDM2 SFN SRC STAT1 STAT3 TRIB3 YWHAB YWHAE YWHAG YWHAH YWHAQ
YWHAZ
